# histone methyltransferase binding

Organism: Mus musculus
Source: Gene Ontology annotations
Aspect: molecular function
Evidence codes: IBA biological aspect of ancestor; IDA direct assay; IEA electronic annotation; IPI physical interaction; ISO sequence orthology

Binding to a histone methyltransferase enzyme.

Genes annotated directly (14):
- Ctnnb1 (catenin beta 1): enables, IPI with UniProtKB:O15047 (occurs in nucleus; occurs in embryonic stem cell; has input Setd1a) PMID:22723415
- Gata3 (GATA binding protein 3): enables, ISO; IEA
- Hsp90ab1 (heat shock protein 90 alpha (cytosolic), class B member 1): enables, IEA; ISO
- Ncoa6 (nuclear receptor coactivator 6): enables, IPI with PR:Q6PDK2 (has input PR:Q6PDK2) PMID:17021013; IPI with PR:Q8BRH4 (has input PR:Q8BRH4) PMID:17021013
- Nop56 (NOP56 ribonucleoprotein): enables, IEA; ISO
- Paxbp1 (PAX3 and PAX7 binding protein 1): enables, IPI with Wdr5 (has input Wdr5) PMID:22862948
- Per2 (period circadian clock 2): enables, IPI with Suv39h1 PMID:24413057; IPI with Suv39h2 PMID:24413057
- Prdm1 (PR domain containing 1, with ZNF domain): enables, IPI with Prmt5 PMID:16699504
- Prdm12 (PR domain containing 12): enables, IBA; IEA; ISO PMID:26005867
- Prdm14 (PR domain containing 14): enables, IPI with Carm1 (has input Carm1) PMID:24183668
- Prdm4 (PR domain containing 4): enables, IPI with Prmt5 (occurs in cerebral cortex) PMID:23048031; IEA
- Resf1 (retroelement silencing factor 1): enables, IPI with UniProtKB:O88974 PMID:29728365; IBA
- Wiz (widely-interspaced zinc finger motifs): enables, IPI with Ehmt1, Ehmt2 PMID:16702210; IEA; ISO
- Zfp335 (zinc finger protein 335): enables, IDA PMID:23178126

Genes annotated directly: enables, ISO (5):
Cbx3, Cbx1, Phf1, Lcorl, Lcor

Identifier: GO:1990226
Parent terms: is a enzyme binding
